Organism: Homo sapiens
Source: Harmonizome dataset PhosphoSitePlus Substrates of Kinases
Set type: kinase
Association: substrate-kinase associations from low-throughput or high-throughput phosphoproteomics data
Measurement: association by data aggregation

Genes (2):
TACC1, H3C1

Set: AURKC
aurora kinase C. This gene encodes a member of the Aurora subfamily of serine/threonine protein kinases. The encoded protein is a chromosomal passenger protein that forms complexes with Aurora-B and inner centromere proteins and may play a role in organizing microtubules in relation to centrosome/spindle function during mitosis. This gene is overexpressed in several cancer cell lines, suggesting an involvement in oncogenic signal transduction. Alternative splicing results in multiple transcript variants. [provided by RefSeq, Jul 2008] (NCBI Entrez Gene Database, 6795)
Link: http://www.ncbi.nlm.nih.gov/gene/6795
